Organism: Homo sapiens
Source: Probes & Drugs

Targets (16):
- GABRA1 (gamma-aminobutyric acid type A receptor subunit alpha1): biochemical pActivity 8.72
- GABRA2 (gamma-aminobutyric acid type A receptor subunit alpha2): biochemical pActivity 8.72
- GABRA3 (gamma-aminobutyric acid type A receptor subunit alpha3): biochemical pActivity 8.72
- GABRA4 (gamma-aminobutyric acid type A receptor subunit alpha4): biochemical pActivity 8.72
- GABRA5 (gamma-aminobutyric acid type A receptor subunit alpha5): biochemical pActivity 8.72
- GABRA6 (gamma-aminobutyric acid type A receptor subunit alpha6): biochemical pActivity 8.72
- GABRB1 (gamma-aminobutyric acid type A receptor subunit beta1): biochemical pActivity 8.72
- GABRB2 (gamma-aminobutyric acid type A receptor subunit beta2): biochemical pActivity 8.72
- GABRB3 (gamma-aminobutyric acid type A receptor subunit beta3): biochemical pActivity 8.72
- GABRD (gamma-aminobutyric acid type A receptor subunit delta): biochemical pActivity 8.72
- GABRE (gamma-aminobutyric acid type A receptor subunit epsilon): biochemical pActivity 8.72
- GABRG1 (gamma-aminobutyric acid type A receptor subunit gamma1): biochemical pActivity 8.72
- GABRG2 (gamma-aminobutyric acid type A receptor subunit gamma2): biochemical pActivity 8.72
- GABRG3 (gamma-aminobutyric acid type A receptor subunit gamma3): biochemical pActivity 8.72
- GABRP (gamma-aminobutyric acid type A receptor subunit pi): biochemical pActivity 8.72
- GABRQ (gamma-aminobutyric acid type A receptor subunit theta): biochemical pActivity 8.72

Compound: BRETAZENIL
